long-chain fatty acid metabolic process (GO:0001676)
Homo sapiens, miEAA, GO Annotations indirect mature

microRNAs (454):
hsa-let-7b-5p, hsa-miR-1-3p, hsa-miR-100-5p, hsa-miR-103a-2-5p, hsa-miR-106a-5p, hsa-miR-106b-5p, hsa-miR-10b-3p, hsa-miR-1206, hsa-miR-1228-3p, hsa-miR-1231, hsa-miR-124-3p, hsa-miR-1250-3p, hsa-miR-125b-2-3p, hsa-miR-1270, hsa-miR-1272, hsa-miR-128-3p, hsa-miR-1281, hsa-miR-1289, hsa-miR-129-5p, hsa-miR-1290, hsa-miR-1293, hsa-miR-1297, hsa-miR-1298-5p, hsa-miR-1304-3p, hsa-miR-1304-5p,
hsa-miR-1307-3p, hsa-miR-130a-3p, hsa-miR-130b-3p, hsa-miR-130b-5p, hsa-miR-132-3p, hsa-miR-1322, hsa-miR-1324, hsa-miR-1343-3p, hsa-miR-142-3p, hsa-miR-144-3p, hsa-miR-144-5p, hsa-miR-145-5p, hsa-miR-150-5p, hsa-miR-153-5p, hsa-miR-154-5p, hsa-miR-155-5p, hsa-miR-16-1-3p, hsa-miR-16-5p, hsa-miR-17-5p, hsa-miR-1827, hsa-miR-186-3p, hsa-miR-186-5p, hsa-miR-190a-3p, hsa-miR-191-5p, hsa-miR-1910-3p,
hsa-miR-1915-3p, hsa-miR-192-5p, hsa-miR-193b-5p, hsa-miR-194-3p, hsa-miR-197-3p, hsa-miR-1976, hsa-miR-19a-3p, hsa-miR-19b-3p, hsa-miR-200b-3p, hsa-miR-200c-3p, hsa-miR-204-5p, hsa-miR-205-5p, hsa-miR-20a-5p, hsa-miR-20b-5p, hsa-miR-211-3p, hsa-miR-211-5p, hsa-miR-2113, hsa-miR-2116-3p, hsa-miR-212-3p, hsa-miR-212-5p, hsa-miR-214-5p, hsa-miR-221-3p, hsa-miR-2276-3p, hsa-miR-23a-3p, hsa-miR-23a-5p,
hsa-miR-23b-5p, hsa-miR-24-3p, hsa-miR-2467-3p, hsa-miR-25-3p, hsa-miR-26a-1-3p, hsa-miR-26a-5p, hsa-miR-26b-5p, hsa-miR-296-3p, hsa-miR-299-3p, hsa-miR-29a-3p, hsa-miR-301a-3p, hsa-miR-301b-3p, hsa-miR-302a-3p, hsa-miR-302b-3p, hsa-miR-302c-3p, hsa-miR-302d-3p, hsa-miR-302e, hsa-miR-30a-3p, hsa-miR-30a-5p, hsa-miR-30d-3p, hsa-miR-30e-3p, hsa-miR-3120-5p, hsa-miR-3121-5p, hsa-miR-3127-5p, hsa-miR-3154,
hsa-miR-3157-3p, hsa-miR-3160-3p, hsa-miR-3163, hsa-miR-3170, hsa-miR-3180-5p, hsa-miR-3183, hsa-miR-3184-3p, hsa-miR-3185, hsa-miR-3190-5p, hsa-miR-3191-5p, hsa-miR-3198, hsa-miR-32-5p, hsa-miR-326, hsa-miR-329-5p, hsa-miR-330-5p, hsa-miR-335-5p, hsa-miR-33a-5p, hsa-miR-33b-5p, hsa-miR-340-5p, hsa-miR-34a-5p, hsa-miR-3612, hsa-miR-3622a-3p, hsa-miR-3622b-3p, hsa-miR-363-3p, hsa-miR-363-5p,
hsa-miR-3658, hsa-miR-3662, hsa-miR-3664-5p, hsa-miR-3665, hsa-miR-3666, hsa-miR-3667-3p, hsa-miR-367-3p, hsa-miR-3677-5p, hsa-miR-3680-3p, hsa-miR-3680-5p, hsa-miR-3689d, hsa-miR-369-3p, hsa-miR-370-3p, hsa-miR-372-3p, hsa-miR-373-3p, hsa-miR-374a-5p, hsa-miR-374b-3p, hsa-miR-374b-5p, hsa-miR-374c-5p, hsa-miR-375-3p, hsa-miR-377-5p, hsa-miR-378a-3p, hsa-miR-3908, hsa-miR-3912-5p, hsa-miR-3921,
hsa-miR-3929, hsa-miR-3942-5p, hsa-miR-3977, hsa-miR-410-3p, hsa-miR-411-5p, hsa-miR-4252, hsa-miR-4257, hsa-miR-4258, hsa-miR-4265, hsa-miR-4270, hsa-miR-4277, hsa-miR-4279, hsa-miR-4284, hsa-miR-4287, hsa-miR-4288, hsa-miR-429, hsa-miR-4292, hsa-miR-4293, hsa-miR-4294, hsa-miR-4295, hsa-miR-4296, hsa-miR-4308, hsa-miR-4309, hsa-miR-431-5p, hsa-miR-4322,
hsa-miR-4325, hsa-miR-4421, hsa-miR-4433a-3p, hsa-miR-4435, hsa-miR-4437, hsa-miR-4438, hsa-miR-4441, hsa-miR-4446-5p, hsa-miR-4450, hsa-miR-4457, hsa-miR-4465, hsa-miR-4469, hsa-miR-4477a, hsa-miR-4478, hsa-miR-448, hsa-miR-4483, hsa-miR-4485-5p, hsa-miR-4487, hsa-miR-450b-5p, hsa-miR-4514, hsa-miR-4517, hsa-miR-452-5p, hsa-miR-4524a-3p, hsa-miR-4524b-3p, hsa-miR-4537,
hsa-miR-454-3p, hsa-miR-455-3p, hsa-miR-4638-5p, hsa-miR-4649-3p, hsa-miR-4653-5p, hsa-miR-4659a-3p, hsa-miR-4659b-3p, hsa-miR-4666b, hsa-miR-4672, hsa-miR-4676-3p, hsa-miR-4677-3p, hsa-miR-4679, hsa-miR-4680-5p, hsa-miR-4682, hsa-miR-4683, hsa-miR-4685-3p, hsa-miR-4685-5p, hsa-miR-4687-5p, hsa-miR-4690-5p, hsa-miR-4692, hsa-miR-4695-5p, hsa-miR-4701-5p, hsa-miR-4703-5p, hsa-miR-4707-3p, hsa-miR-4710,
hsa-miR-4713-5p, hsa-miR-4714-5p, hsa-miR-4722-3p, hsa-miR-4722-5p, hsa-miR-4723-3p, hsa-miR-4726-3p, hsa-miR-4727-5p, hsa-miR-4731-5p, hsa-miR-4735-5p, hsa-miR-4736, hsa-miR-4740-3p, hsa-miR-4746-3p, hsa-miR-4747-5p, hsa-miR-4755-5p, hsa-miR-4757-5p, hsa-miR-4763-5p, hsa-miR-4766-3p, hsa-miR-4768-3p, hsa-miR-4768-5p, hsa-miR-4769-3p, hsa-miR-4772-3p, hsa-miR-4775, hsa-miR-4781-3p, hsa-miR-4786-5p, hsa-miR-4789-3p,
hsa-miR-4794, hsa-miR-4798-3p, hsa-miR-485-5p, hsa-miR-488-3p, hsa-miR-488-5p, hsa-miR-499a-3p, hsa-miR-499b-3p, hsa-miR-5001-3p, hsa-miR-5006-3p, hsa-miR-5010-3p, hsa-miR-5011-5p, hsa-miR-506-5p, hsa-miR-507, hsa-miR-508-5p, hsa-miR-5088-5p, hsa-miR-5089-5p, hsa-miR-512-3p, hsa-miR-513b-5p, hsa-miR-5186, hsa-miR-5189-3p, hsa-miR-518a-5p, hsa-miR-518c-5p, hsa-miR-5195-3p, hsa-miR-5196-5p, hsa-miR-519a-3p,
hsa-miR-519b-3p, hsa-miR-519c-3p, hsa-miR-519d-3p, hsa-miR-520a-3p, hsa-miR-520b-3p, hsa-miR-520c-3p, hsa-miR-520d-3p, hsa-miR-520e-3p, hsa-miR-520g-3p, hsa-miR-520h, hsa-miR-526b-3p, hsa-miR-526b-5p, hsa-miR-527, hsa-miR-532-3p, hsa-miR-539-5p, hsa-miR-541-3p, hsa-miR-544b, hsa-miR-548ac, hsa-miR-548ae-3p, hsa-miR-548ah-3p, hsa-miR-548aj-3p, hsa-miR-548am-3p, hsa-miR-548aq-3p, hsa-miR-548az-5p, hsa-miR-548bb-3p,
hsa-miR-548d-3p, hsa-miR-548h-3p, hsa-miR-548j-3p, hsa-miR-548t-5p, hsa-miR-548x-3p, hsa-miR-548z, hsa-miR-551b-5p, hsa-miR-552-3p, hsa-miR-557, hsa-miR-558, hsa-miR-5581-3p, hsa-miR-5582-3p, hsa-miR-5584-3p, hsa-miR-5589-5p, hsa-miR-5692b, hsa-miR-5692c, hsa-miR-5694, hsa-miR-5699-3p, hsa-miR-578, hsa-miR-580-3p, hsa-miR-580-5p, hsa-miR-586, hsa-miR-590-3p, hsa-miR-6086, hsa-miR-6134,
hsa-miR-615-3p, hsa-miR-618, hsa-miR-619-5p, hsa-miR-620, hsa-miR-623, hsa-miR-629-3p, hsa-miR-632, hsa-miR-6499-3p, hsa-miR-650, hsa-miR-6504-3p, hsa-miR-6506-5p, hsa-miR-6507-5p, hsa-miR-6511a-3p, hsa-miR-6511a-5p, hsa-miR-6511b-3p, hsa-miR-6512-3p, hsa-miR-6513-3p, hsa-miR-6514-3p, hsa-miR-6516-5p, hsa-miR-654-5p, hsa-miR-655-3p, hsa-miR-655-5p, hsa-miR-656-5p, hsa-miR-664a-5p, hsa-miR-665,
hsa-miR-670-3p, hsa-miR-6715a-3p, hsa-miR-6715b-3p, hsa-miR-6716-5p, hsa-miR-6720-5p, hsa-miR-6727-3p, hsa-miR-6729-3p, hsa-miR-6740-3p, hsa-miR-6741-3p, hsa-miR-6742-3p, hsa-miR-6744-3p, hsa-miR-6745, hsa-miR-6747-3p, hsa-miR-6748-3p, hsa-miR-6748-5p, hsa-miR-6754-5p, hsa-miR-6756-5p, hsa-miR-6757-5p, hsa-miR-6764-3p, hsa-miR-6764-5p, hsa-miR-6765-3p, hsa-miR-6766-5p, hsa-miR-6767-3p, hsa-miR-6768-5p, hsa-miR-6769a-5p,
hsa-miR-6769b-3p, hsa-miR-6769b-5p, hsa-miR-6778-3p, hsa-miR-6780a-3p, hsa-miR-6780b-3p, hsa-miR-6781-5p, hsa-miR-6783-3p, hsa-miR-6789-3p, hsa-miR-6791-3p, hsa-miR-6791-5p, hsa-miR-6807-5p, hsa-miR-6808-5p, hsa-miR-6809-3p, hsa-miR-6811-3p, hsa-miR-6813-3p, hsa-miR-6814-5p, hsa-miR-6817-3p, hsa-miR-6817-5p, hsa-miR-6823-5p, hsa-miR-6824-3p, hsa-miR-6829-3p, hsa-miR-6832-3p, hsa-miR-6832-5p, hsa-miR-6833-3p, hsa-miR-6836-3p,
hsa-miR-6837-5p, hsa-miR-6840-3p, hsa-miR-6847-3p, hsa-miR-6849-3p, hsa-miR-6851-5p, hsa-miR-6852-5p, hsa-miR-6855-5p, hsa-miR-6867-3p, hsa-miR-6869-3p, hsa-miR-6875-3p, hsa-miR-6877-5p, hsa-miR-6878-3p, hsa-miR-6880-5p, hsa-miR-6881-3p, hsa-miR-6884-5p, hsa-miR-6885-3p, hsa-miR-6886-3p, hsa-miR-6888-3p, hsa-miR-6890-3p, hsa-miR-6892-3p, hsa-miR-6893-5p, hsa-miR-7-5p, hsa-miR-7111-3p, hsa-miR-7113-3p, hsa-miR-7113-5p,
hsa-miR-7151-3p, hsa-miR-7152-5p, hsa-miR-7155-5p, hsa-miR-7160-5p, hsa-miR-7162-3p, hsa-miR-7515, hsa-miR-764, hsa-miR-766-3p, hsa-miR-767-5p, hsa-miR-7703, hsa-miR-7854-3p, hsa-miR-7855-5p, hsa-miR-7977, hsa-miR-8055, hsa-miR-8062, hsa-miR-8084, hsa-miR-8485, hsa-miR-874-3p, hsa-miR-892c-3p, hsa-miR-92a-3p, hsa-miR-92b-3p, hsa-miR-93-3p, hsa-miR-93-5p, hsa-miR-938, hsa-miR-939-3p,
hsa-miR-940, hsa-miR-942-5p, hsa-miR-9500, hsa-miR-96-3p
